amino acid import across plasma membrane
Sus scrofa, Gene Ontology annotations

The directed movement of an amino acid from outside of a cell, across the plasma membrane and into the cytosol.

Identifier: GO:0089718
Synonyms: amino acid import into cell
Parent terms: is a amino acid transmembrane transport; is a import across plasma membrane
Child terms with annotated genes: D-aspartate import across plasma membrane (2); L-arginine import across plasma membrane (2); L-glutamate import across plasma membrane (4); serine import across plasma membrane (1); L-aspartate import across plasma membrane (5); 5-aminolevulinic acid import across plasma membrane (1); L-leucine import across plasma membrane (2); L-glutamine import across plasma membrane (1); glycine import across plasma membrane (4); L-alanine import across plasma membrane (2); proline import across plasma membrane (1)
Aspect: biological process
Evidence codes: IEA electronic annotation

Genes annotated directly: involved in, IEA (12):
- SLC6A19 (solute carrier family 6 member 19)
- SLC22A4 (solute carrier family 22 member 4)
- SLC22A2 (solute carrier family 22 member 2)
- CLTRN (collectrin, amino acid transport regulator)
- SLC7A11 (solute carrier family 7 member 11)
- ACE2 (angiotensin converting enzyme 2)
- SLC7A8 (solute carrier family 7 member 8)
- SLC16A2 (solute carrier family 16 member 2)
- SLC36A1 (solute carrier family 36 member 1)
- SLC1A5 (solute carrier family 1 member 5)
- SLC1A4 (solute carrier family 1 member 4)
- SLC6A6 (solute carrier family 6 member 6)

Further genes annotated to more specific terms (12):
SLC1A1, SLC1A2, SLC1A3, SLC1A6, SLC38A1, SLC6A14, SLC6A20, SLC6A5, SLC6A7, SLC7A2, SLC7A4, TSPO2
